Organism: Mus musculus
Source: Gene Ontology annotations
Aspect: cellular component
Evidence codes: IEA electronic annotation; ISO sequence orthology; ISS sequence or structural similarity

Genes annotated directly (2):
- Wdr4 (WD repeat domain 4): part of, ISS; ISO
- Mettl1: part of, ISS; IEA; ISO

GO term: tRNA (m7G46) methyltransferase complex
A protein complex involved in the catalysis of the formation of the modified nucleotide 7-methylguanine (at position 46 in certain tRNAs, such as tRNA(phe) and tRNA(met). In yeast, it is a heterotetramer of two subunits, Trm8 (catalytic) and Trm82 (WD repeat).
Identifier: GO:0106143
Synonyms: Trm8-Trm82 complex; tRNA (m7G46) methyltransferase; tRNA m7G methylation complex
Parent terms: is a tRNA methyltransferase complex
